microRNA set: ZNF680
Species: Homo sapiens
Database: miEAA, NPInter mature

microRNAs (66):
hsa-miR-1193, hsa-miR-1236-3p, hsa-miR-1251-5p, hsa-miR-1265, hsa-miR-1283, hsa-miR-1290, hsa-miR-130a-3p, hsa-miR-142-3p, hsa-miR-151a-3p, hsa-miR-155-3p, hsa-miR-186-3p, hsa-miR-200a-3p, hsa-miR-200b-3p, hsa-miR-216b-5p, hsa-miR-23a-3p, hsa-miR-23b-3p, hsa-miR-26a-2-3p, hsa-miR-2909, hsa-miR-3120-3p, hsa-miR-3202, hsa-miR-320b, hsa-miR-320c, hsa-miR-320d, hsa-miR-326, hsa-miR-330-3p,
hsa-miR-335-3p, hsa-miR-337-3p, hsa-miR-33b-3p, hsa-miR-340-3p, hsa-miR-365a-3p, hsa-miR-371a-3p, hsa-miR-376a-3p, hsa-miR-376b-3p, hsa-miR-376c-3p, hsa-miR-410-3p, hsa-miR-412-3p, hsa-miR-421, hsa-miR-4429, hsa-miR-450a-1-3p, hsa-miR-485-3p, hsa-miR-493-5p, hsa-miR-511-5p, hsa-miR-513a-3p, hsa-miR-515-3p, hsa-miR-519e-3p, hsa-miR-520d-3p, hsa-miR-524-3p, hsa-miR-548a-5p, hsa-miR-548b-3p, hsa-miR-548c-3p,
hsa-miR-548d-3p, hsa-miR-548h-5p, hsa-miR-548i, hsa-miR-548j-5p, hsa-miR-548n, hsa-miR-548w, hsa-miR-559, hsa-miR-561-3p, hsa-miR-590-3p, hsa-miR-629-3p, hsa-miR-6884-5p, hsa-miR-7-1-3p, hsa-miR-7-2-3p, hsa-miR-888-3p, hsa-miR-889-3p, hsa-miR-944
